Gene list: Mammary-b cell
Species: Homo sapiens
Database: Harmonizome dataset Tabula Sapiens Gene-Cell Associations
Description: b cell from mammary associated with CL_0000236 (Tabula Sapiens)
Set type: cell type
Association: gene-cell type associations by differential expression of gene across cell types
Measurement: gene expression by RNA-seq

Genes (100):
- TTN (titin)
- PRPS2 (phosphoribosyl pyrophosphate synthetase 2)
- ENO3 (enolase 3)
- TPM1 (tropomyosin 1)
- MYOM1 (myomesin 1)
- FITM1 (fat storage inducing transmembrane protein 1)
- CACNA2D2 (calcium voltage-gated channel auxiliary subunit alpha2delta 2)
- NRL (neural retina leucine zipper)
- EHHADH (enoyl-CoA hydratase and 3-hydroxyacyl CoA dehydrogenase)
- EEF1A2 (eukaryotic translation elongation factor 1 alpha 2)
- AGMAT (agmatinase (putative))
- KLK1 (kallikrein 1)
- CSTB (cystatin B)
- GATM (glycine amidinotransferase)
- TMEM38A (transmembrane protein 38A)
- GHRL (ghrelin and obestatin prepropeptide)
- ENPP3 (ectonucleotide pyrophosphatase/phosphodiesterase 3)
- SLC25A4 (solute carrier family 25 member 4)
- IGF2BP3 (insulin like growth factor 2 mRNA binding protein 3)
- CNFN (cornifelin)
- CRYZ (crystallin zeta)
- ACP5 (acid phosphatase 5, tartrate resistant)
- LAPTM4B (lysosomal protein transmembrane 4 beta)
- PKIA (cAMP-dependent protein kinase inhibitor alpha)
- VSIG8 (V-set and immunoglobulin domain containing 8)
- AK4 (adenylate kinase 4)
- PFKP (phosphofructokinase, platelet)
- LPCAT1 (lysophosphatidylcholine acyltransferase 1)
- CRYAB (crystallin alpha B)
- GSTM3 (glutathione S-transferase mu 3)
- AKR1B1 (aldo-keto reductase family 1 member B)
- NAV1 (neuron navigator 1)
- EMC10 (ER membrane protein complex subunit 10)
- MACROD2 (mono-ADP ribosylhydrolase 2)
- CPS1 (carbamoyl-phosphate synthase 1)
- FSD2 (fibronectin type III and SPRY domain containing 2)
- KRT81 (keratin 81)
- PDZK1IP1 (PDZK1 interacting protein 1)
- PEG10 (paternally expressed 10)
- LRRK2 (leucine rich repeat kinase 2)
- CRYL1 (crystallin lambda 1)
- SLC16A4 (solute carrier family 16 member 4)
- TFR2 (transferrin receptor 2)
- GCHFR (GTP cyclohydrolase I feedback regulator)
- PPP1R12B (protein phosphatase 1 regulatory subunit 12B)
- SNTA1 (syntrophin alpha 1)
- ISYNA1 (inositol-3-phosphate synthase 1)
- FDX1 (ferredoxin 1)
- SERPINE1 (serpin family E member 1)
- SERPINE2 (serpin family E member 2)
- HOPX (HOP homeobox)
- HILPDA (hypoxia inducible lipid droplet associated)
- AK5 (adenylate kinase 5)
- MDH1 (malate dehydrogenase 1)
- PSAT1 (phosphoserine aminotransferase 1)
- SC5D (sterol-C5-desaturase)
- LRRC49 (leucine rich repeat containing 49)
- PRSS27 (serine protease 27)
- MUC1 (mucin 1, cell surface associated)
- MMP1 (matrix metallopeptidase 1)
- COL1A1 (collagen type I alpha 1 chain)
- NES (nestin)
- DPF3 (double PHD fingers 3)
- DLL3 (delta like canonical Notch ligand 3)
- PLIN1 (perilipin 1)
- IAPP (islet amyloid polypeptide)
- MYH11 (myosin heavy chain 11)
- DENND5B (DENN domain containing 5B)
- PDLIM5 (PDZ and LIM domain 5)
- SLC34A2 (solute carrier family 34 member 2)
- S100A2 (S100 calcium binding protein A2)
- CCDC141 (coiled-coil domain containing 141)
- GNG7 (G protein subunit gamma 7)
- KBTBD11 (kelch repeat and BTB domain containing 11)
- STAC2 (SH3 and cysteine rich domain 2)
- TPM2 (tropomyosin 2)
- TMED6 (transmembrane p24 trafficking protein 6)
- TESC (tescalcin)
- DECR2 (2,4-dienoyl-CoA reductase 2)
- CCDC28B (coiled-coil domain containing 28B)
- SPEG (striated muscle enriched protein kinase)
- FTL (ferritin light chain)
- FASN (fatty acid synthase)
- ACTA2 (actin alpha 2, smooth muscle)
- SLC16A1 (solute carrier family 16 member 1)
- KRT14 (keratin 14)
- S100A9 (S100 calcium binding protein A9)
- MYL9 (myosin light chain 9)
- ARHGAP42 (Rho GTPase activating protein 42)
- RIMKLA (ribosomal modification protein rimK like family member A)
- C1QA (complement C1q A chain)
- IL17RB (interleukin 17 receptor B)
- SUCLG1 (succinate-CoA ligase GDP/ADP-forming subunit alpha)
- ZNF107 (zinc finger protein 107)
- AZGP1 (alpha-2-glycoprotein 1, zinc-binding)
- LACTB2 (lactamase beta 2)
- LTF (lactotransferrin)
- MLF1 (myeloid leukemia factor 1)
- USP28 (ubiquitin specific peptidase 28)
- ETNK2 (ethanolamine kinase 2)
